Cell type: Monocyte, Malignant pleural effusion
Species: Homo sapiens
Database: CellMarker 2.0
Cell Ontology: CL:0000576
Papers: Single-cell analysis of diverse immune phenotypes in malignant pleural effusion. Nature communications 2021 (PMID 34795282)
Tissue: Malignant pleural effusion
Condition: normal

Marker genes (3):
- CD14 (CD14 molecule): experiment (PMID 34795282)
- CD68 (CD68 molecule): experiment (PMID 34795282)
- FCGR3A (Fc gamma receptor IIIa): experiment (PMID 34795282)
